Transcription factor: HDAC11 (histone deacetylase 11)
Species: Homo sapiens
Database: TFLink, small-scale evidence

Targets (5):
- MYC (MYC proto-oncogene, bHLH transcription factor): inferred by curator [TRRUST]; PMID 29087512, 20493879
- TNFSF4 (TNF superfamily member 4): inferred by curator [TRRUST]; PMID 29087512, 21239696
- IL10 (interleukin 10): inferred by curator [TRRUST]; PMID 29087512, 19011628
- TNF (tumor necrosis factor): inferred by curator [TRRUST]; PMID 29087512, 21239696
- IL17A (interleukin 17A): inferred by curator [TRRUST]; PMID 29087512, 21239696
